abnormal vestibular hair cell stereociliary bundle morphology
Mus musculus (genes given as human orthologs), Harmonizome dataset MPO Gene-Phenotype Associations

any structural anomaly or disruption of the typical staircase-like arrangement of the mechanosensitive hair bundles which are composed of thick long microvilli (stereocilia) and are located at the apical end of vestibular hair cells of the utricle and saccule (Mammalian Phenotype Ontology, MP_0004515)

Link: http://www.informatics.jax.org/searches/Phat.cgi?id=MP:0004515
Set type: phenotype
Association: gene-phenotype associations from phenotyping studies of knockout mice
Measurement: association by various assays depending on phenotype

Genes (14):
- ATF2 (activating transcription factor 2)
- BMP4 (bone morphogenetic protein 4)
- CDH23 (cadherin related 23)
- FGF10 (fibroblast growth factor 10)
- GRXCR1 (glutaredoxin and cysteine rich domain containing 1)
- ITGA8 (integrin subunit alpha 8)
- KCNQ1 (potassium voltage-gated channel subfamily Q member 1)
- MIR96 (microRNA 96)
- MYO6 (myosin VI)
- MYO7A (myosin VIIA)
- POU4F3 (POU class 4 homeobox 3)
- PTPRQ (protein tyrosine phosphatase receptor type Q)
- SRRM4 (serine/arginine repetitive matrix 4)
- USH1G (USH1 protein network component sans)
